TRIM6
Homo sapiens, Harmonizome dataset Pathway Commons Protein-Protein Interactions

tripartite motif containing 6. The protein encoded by this gene is a member of the tripartite motif (TRIM) family. The TRIM motif includes three zinc-binding domains, a RING, B-box type 1 and B-box type 2 domain, and a coiled-coil region. The protein localizes to the nucleus, but its specific function has not been identified. This gene is mapped to chromosome 11p15, where it resides within a TRIM gene cluster. Alternative splicing results in multiple transcript variants. A read-through transcript from this gene into the downstream TRIM34 gene has also been observed, which results in a fusion product from these neighboring family members. [provided by RefSeq, Oct 2010] (NCBI Entrez Gene Database, 117854)

Link: http://www.ncbi.nlm.nih.gov/gene/117854
Set type: interacting protein
Association: protein-protein associations from low-throughput or high-throughput protein-protein interaction data
Measurement: association by data aggregation

Genes (6):
MYC, TRIM5, TRIM28, UBC, TRIM23, IKBKE
